microRNA set: Urinary bladder cancer
Species: Homo sapiens
Database: miEAA, MNDR precursor

microRNAs (224):
hsa-mir-642b, hsa-mir-378d-1, hsa-mir-28, hsa-mir-329-1, hsa-mir-107, hsa-mir-128-1, hsa-mir-3179-3, hsa-mir-105-1, hsa-mir-1227, hsa-mir-548a-3, hsa-mir-27a, hsa-mir-548d-1, hsa-mir-20a, hsa-mir-3179-2, hsa-mir-378a, hsa-mir-10b, hsa-mir-183, hsa-mir-142, hsa-mir-320b-1, hsa-mir-338, hsa-mir-9-3, hsa-mir-195, hsa-mir-1285-2, hsa-mir-139, hsa-mir-99b,
hsa-let-7f-1, hsa-mir-518a-2, hsa-mir-526a-1, hsa-mir-1180, hsa-mir-21, hsa-mir-125b-2, hsa-mir-125b-1, hsa-mir-138-2, hsa-let-7a-1, hsa-mir-200b, hsa-mir-193b, hsa-mir-153-2, hsa-mir-92a-2, hsa-mir-497, hsa-mir-20b, hsa-mir-320d-1, hsa-mir-378e, hsa-mir-513a-1, hsa-mir-129-2, hsa-mir-429, hsa-mir-517a, hsa-mir-376a-1, hsa-mir-335, hsa-mir-133a-2, hsa-mir-34b,
hsa-mir-26a-1, hsa-mir-375, hsa-mir-941-3, hsa-let-7c, hsa-mir-550b-1, hsa-mir-196a-1, hsa-mir-7-1, hsa-mir-103b-2, hsa-mir-128-2, hsa-mir-1-2, hsa-mir-329-2, hsa-mir-18a, hsa-mir-1233-2, hsa-mir-1233-1, hsa-mir-135a-1, hsa-mir-10a, hsa-mir-155, hsa-mir-3130-2, hsa-mir-378c, hsa-mir-941-4, hsa-let-7a-2, hsa-mir-212, hsa-mir-100, hsa-mir-941-1, hsa-mir-516a-1,
hsa-mir-194-2, hsa-mir-99a, hsa-mir-320c-1, hsa-mir-105-2, hsa-mir-199a-2, hsa-mir-153-1, hsa-mir-224, hsa-mir-19a, hsa-mir-378b, hsa-mir-27b, hsa-mir-509-2, hsa-mir-1302-7, hsa-mir-181b-1, hsa-mir-143, hsa-mir-296, hsa-mir-149, hsa-mir-3130-1, hsa-mir-101-1, hsa-mir-93, hsa-mir-199a-1, hsa-mir-218-2, hsa-let-7f-2, hsa-mir-519a-2, hsa-mir-215, hsa-mir-222,
hsa-mir-1302-2, hsa-mir-205, hsa-mir-1302-3, hsa-mir-196a-2, hsa-mir-193a, hsa-mir-516a-2, hsa-mir-516b-1, hsa-mir-574, hsa-mir-513a-2, hsa-mir-135a-2, hsa-mir-494, hsa-mir-451a, hsa-mir-372, hsa-mir-181b-2, hsa-mir-23b, hsa-mir-29b-2, hsa-mir-1302-8, hsa-mir-526a-2, hsa-mir-9-2, hsa-mir-199b, hsa-mir-127, hsa-mir-214, hsa-mir-7-3, hsa-mir-548a-1, hsa-mir-96,
hsa-mir-30c-1, hsa-mir-182, hsa-mir-141, hsa-mir-210, hsa-mir-103b-1, hsa-mir-550a-2, hsa-mir-148a, hsa-mir-200c, hsa-mir-518a-1, hsa-mir-515-2, hsa-mir-138-1, hsa-mir-302a, hsa-mir-1302-5, hsa-mir-203a, hsa-mir-514a-2, hsa-mir-145, hsa-mir-196b, hsa-mir-1302-6, hsa-mir-378i, hsa-mir-1285-1, hsa-let-7a-3, hsa-mir-550b-2, hsa-mir-1-1, hsa-mir-133b, hsa-mir-514a-1,
hsa-mir-376a-2, hsa-mir-550a-3, hsa-mir-16-2, hsa-mir-503, hsa-mir-367, hsa-mir-218-1, hsa-mir-378f, hsa-mir-24-1, hsa-mir-328, hsa-mir-146a, hsa-mir-320c-2, hsa-mir-16-1, hsa-mir-181a-1, hsa-mir-370, hsa-mir-194-1, hsa-mir-30c-2, hsa-mir-378d-2, hsa-mir-521-1, hsa-mir-512-2, hsa-mir-1302-1, hsa-mir-124-1, hsa-mir-200a, hsa-mir-29c, hsa-mir-92a-1, hsa-mir-345,
hsa-mir-509-3, hsa-mir-548d-2, hsa-mir-133a-1, hsa-mir-378h, hsa-mir-450a-2, hsa-mir-550a-1, hsa-mir-122, hsa-mir-708, hsa-mir-129-1, hsa-mir-19b-2, hsa-mir-34a, hsa-mir-126, hsa-mir-320b-2, hsa-mir-320d-2, hsa-mir-512-1, hsa-mir-103a-2, hsa-mir-516b-2, hsa-mir-124-3, hsa-mir-17, hsa-mir-1224, hsa-mir-101-2, hsa-mir-519a-1, hsa-mir-548a-2, hsa-mir-135b, hsa-mir-221,
hsa-mir-3179-1, hsa-mir-15a, hsa-mir-642a, hsa-mir-124-2, hsa-mir-7-2, hsa-mir-1229, hsa-mir-450a-1, hsa-mir-9-1, hsa-mir-26a-2, hsa-mir-424, hsa-mir-944, hsa-mir-514a-3, hsa-mir-509-1, hsa-mir-181a-2, hsa-mir-521-2, hsa-mir-34c, hsa-mir-24-2, hsa-mir-15b, hsa-mir-452, hsa-mir-515-1, hsa-mir-19b-1, hsa-mir-378g, hsa-mir-1302-4, hsa-mir-31
